# regulation of signal transduction (GO:0009966)

Organism: Caenorhabditis elegans
Source: WormEnrichr library GO Biological Process AutoRIF
Set type: genes linked to the term through PubMed papers that mention both

Genes (92):
- aak-2 (5'-AMP-activated protein kinase catalytic subunit alpha-2)
- ace-1 (Acetylcholinesterase 1)
- ace-2 (Carboxylic ester hydrolase)
- act-5 (Actin)
- akt-1 (Serine/threonine-protein kinase akt-1)
- atf-4 (Transcription factor atf-4 homolog)
- atf-7 (Transcription factor atf-7)
- atfs-1 (Stress activated transcription factor atfs-1)
- bli-1 (Cuticle collagen bli-1)
- casy-1 (Calsyntenin C-terminal domain-containing protein;Secreted calsyntenin-1)
- ctl-3 (Catalase)
- daf-11 (Receptor-type guanylate cyclase daf-11;guanylate cyclase)
- daf-12 (Nuclear hormone receptor HR3;Nuclear hormone receptor family member daf-12)
- daf-14 (Smad-related protein daf-14)
- daf-15 (Raptor N-terminal CASPase-like domain-containing protein)
- daf-16 (Forkhead box protein O)
- daf-2 (Insulin-like receptor subunit beta;Protein kinase domain-containing protein;receptor protein-tyrosine kinase)
- daf-28 (uncharacterized protein)
- daf-3 (Smad protein daf-3)
- daf-5 (Ski protein homolog)
- daf-7 (Dauer larva development regulatory growth factor daf-7)
- daf-8 (Smad protein daf-8)
- daf-9 (3-ketosteroid oxygenase;Cytochrome P450)
- dat-1 (Sodium-dependent dopamine transporter)
- dbl-1 (Protein dbl-1)
- dkf-1 (Serine/threonine-protein kinase dkf-1)
- dop-1 (Dopamine receptor 1)
- egl-45 (Eukaryotic translation initiation factor 3 subunit A)
- epg-7 (Autophagy-related protein 11 C-terminal domain-containing protein)
- erm-1 (Moesin/ezrin/radixin homolog 1)
- exc-7 (RRM domain-containing protein)
- flr-4 (Serine/threonine-protein kinase flr-4)
- fox-1 (Sex determination protein fox-1)
- gbb-2 (Gamma-aminobutyric acid type B receptor subunit 2)
- glp-4 (Valine--tRNA ligase)
- hbl-1 (C2H2-type domain-containing protein;Hunchback-like protein)
- him-6 (RecQ-like DNA helicase blm-1)
- hlh-30 (Helix-loop-helix protein 30)
- hmp-2 (Armadillo/beta-catenin-like repeat protein;Beta-catenin-like protein hmp-2)
- hsp-90 (Heat shock protein 90)
- ifg-1 (MIF4G domain-containing protein)
- ins-1 (Insulin-like peptide INSL5)
- ins-17 (Insulin-like peptide 17)
- ins-18 (INSulin related)
- ins-23 (putative insulin-like peptide alpha-type 3)
- ins-4 (putative insulin-like peptide beta-type 1)
- ins-6 (putative insulin-like peptide beta-type 5)
- ins-7 (Insulin-like peptide 7;putative insulin-like peptide beta-type 4)
- isp-1 (Cytochrome b-c1 complex subunit Rieske, mitochondrial)
- ist-1 (IRS-type PTB domain-containing protein)
- let-23 (Receptor tyrosine-protein kinase let-23;receptor protein-tyrosine kinase)
- let-363 (Target of rapamycin homolog)
- let-60 (Ras protein let-60)
- lgg-1 (Protein lgg-1)
- lin-12 (lin-12/Notch intracellular domain)
- lin-22 (Helix-loop-helix protein lin-22)
- lin-41 (Protein lin-41)
- lin-45 (Raf homolog serine/threonine-protein kinase)
- mec-8 (RRM domain-containing protein)
- mek-1 (Dual specificity mitogen-activated protein kinase kinase mek-1)
- mev-1 (Succinate dehydrogenase cytochrome b560 subunit, mitochondrial)
- nhr-1 (Nuclear hormone receptor family member nhr-1;Nuclear receptor domain-containing protein)
- nhr-8 (Nuclear hormone receptor family member nhr-8)
- nlp-20 (Neuropeptide-Like Protein)
- nlp-29 (QWGYGGY-amide)
- nsy-1 (Mitogen-activated protein kinase kinase kinase nsy-1;mitogen-activated protein kinase kinase kinase)
- octr-1 (G-protein coupled receptors family 1 profile domain-containing protein)
- osm-11 (Notch ligand osm-11)
- pdfr-1 (Calcitonin receptor-like protein 1)
- pdr-1 (E3 ubiquitin-protein ligase parkin;RBR-type E3 ubiquitin transferase;Ubiquitin-like domain-containing protein)
- pkc-3 (Protein kinase C-like 3)
- rab-5 (small monomeric GTPase)
- rho-1 (Ras-like GTP-binding protein rhoA)
- rict-1 (RICTOR_N domain-containing protein;Rapamycin-insensitive companion of mTOR domain-containing protein)
- sbt-1 (Neuroendocrine protein 7B2)
- sec-8 (Exocyst complex component 4)
- sek-1 (Dual specificity mitogen-activated protein kinase kinase sek-1)
- skn-1 (BZIP domain-containing protein;Protein skinhead-1)
- sma-9 (Transcription factor sma-9)
- smo-1 (Small ubiquitin-related modifier)
- sod-3 (Superoxide dismutase)
- ssu-1 (Sulfotransferase ssu-1)
- tax-2 (Cyclic nucleotide-binding domain-containing protein)
- tax-4 (Cyclic nucleotide-gated channel)
- unc-129 (BMP-like protein unc-129)
- unc-13 (Phorbol ester/diacylglycerol-binding protein unc-13;Protein kinase C)
- unc-130 (Forkhead box protein unc-130)
- unc-29 (Acetylcholine receptor subunit beta-type unc-29)
- unc-38 (Acetylcholine receptor subunit alpha-type unc-38)
- unc-50 (Protein unc-50)
- wts-1 (Serine/threonine-protein kinase WARTS homolog)
- xpf-1 (DNA repair endonuclease XPF)
